Organism: Homo sapiens
Source: miEAA, miRTarBase mature

microRNAs (4):
- hsa-miR-98-5p
- hsa-let-7e-5p
- hsa-miR-155-5p
- hsa-miR-320a-3p

microRNA set: EIF3J
